Organism: Mus musculus
Source: MSigDB 2026.2.Mm, Mammalian Phenotype Ontology

Members (30):
Adamts2 Arid4a Atf4 Celsr1 Cisd2 Dbnl Dsp E2f3 E2f5 Elovl3 Eng Fas Krt10 Lpin1 Lyz2 Mecp2 Mvk Oat Ovol1 Pkp3 Prf1 Raf1 Relb Sart1 Slc35c1
Slc39a2 Smad3 Taco1 Timp3 Trp63

Gene set: MP_RUFFLED_HAIR
fuzzy, irregular appearance of the hair
Exact source: MP:0000420
